# hypomyelinating leukodystrophy 24

Organism: Rattus norvegicus
Source: Alliance of Genome Resources disease annotations
Evidence codes: IEA electronic annotation

A hypomyelinating leukodystrophy characterized by global developmental delay and neurologic deterioration that has material basis in heterozygous mutation in the ATP11A gene on chromosome 13q34.

Associated genes (1):
- Atp11a (ATPase phospholipid transporting 11A): implicated via orthology, IEA based on ATP11A (Hsa)

Identifier: DOID:0070406
Synonyms: HLD24
Parent terms: is a autosomal dominant disease; is a hypomyelinating leukodystrophy
